Structure: EF4
Species: Caenorhabditis elegans
Database: Alliance of Genome Resources curated wild-type expression
Description: Male specific neuron, large cell body in preanal ganglion, synaptic inputs from ray neurons, class four.
Identifier: WBbt:0007841
Parent terms: is a EF neuron

Genes expressed here (4):
- unc-46 (Lysosome-associated membrane glycoprotein 5): (Nematoda Life Stage, in situ reporter) PMID:27740909
- unc-47 (Vesicular GABA transporter): (Nematoda Life Stage, in situ reporter) PMID:27740909
- unc-25 (Glutamate decarboxylase;Glutamate decarboxylase 1): (Nematoda Life Stage, expression assay) PMID:27740909
- snf-11 (Transporter): (Nematoda Life Stage, in situ reporter) PMID:27740909
